Organism: Homo sapiens
Source: Enrichr library GO Molecular Function 2026
Set type: genes annotated to a Gene Ontology molecular function
Resource: http://www.geneontology.org/

Genes (17):
- CHRFAM7A (CHRNA7 (exons 5-10) and FAM7A (exons A-E) fusion)
- CHRNA1 (cholinergic receptor nicotinic alpha 1 subunit)
- CHRNA10 (cholinergic receptor nicotinic alpha 10 subunit)
- CHRNA2 (cholinergic receptor nicotinic alpha 2 subunit)
- CHRNA3 (cholinergic receptor nicotinic alpha 3 subunit)
- CHRNA4 (cholinergic receptor nicotinic alpha 4 subunit)
- CHRNA5 (cholinergic receptor nicotinic alpha 5 subunit)
- CHRNA6 (cholinergic receptor nicotinic alpha 6 subunit)
- CHRNA7 (cholinergic receptor nicotinic alpha 7 subunit)
- CHRNA9 (cholinergic receptor nicotinic alpha 9 subunit)
- CHRNB1 (cholinergic receptor nicotinic beta 1 subunit)
- CHRNB2 (cholinergic receptor nicotinic beta 2 subunit)
- CHRNB3 (cholinergic receptor nicotinic beta 3 subunit)
- CHRNB4 (cholinergic receptor nicotinic beta 4 subunit)
- CHRND (cholinergic receptor nicotinic delta subunit)
- CHRNE (cholinergic receptor nicotinic epsilon subunit)
- CHRNG (cholinergic receptor nicotinic gamma subunit)

Set: Acetylcholine-gated Monoatomic Cation-Selective Channel Activity (GO:0022848)
